WAY-358451
Homo sapiens, Probes & Drugs

Targets (6):
- CASP1 (caspase 1): biochemical pActivity 4.8
- CASP7 (caspase 7): biochemical pActivity 4.9
- LEF: biochemical pActivity 4.9
- HBB (hemoglobin subunit beta): biochemical pActivity 4.6
- MAPK1 (mitogen-activated protein kinase 1): biochemical pActivity 4.5
- HSD17B10 (hydroxysteroid 17-beta dehydrogenase 10): biochemical pActivity 4.9
